# histone H2A acetyltransferase activity

Organism: Aspergillus nidulans FGSC A4
Source: Gene Ontology annotations
Aspect: molecular function
Evidence codes: IBA biological aspect of ancestor; IEA electronic annotation

Catalysis of the reaction: acetyl-CoA + histone H2A L-lysine = CoA + histone H2A N6-acetyl-L-lysine.

Genes annotated directly (1):
- ANIA_03825 (N-terminal L-serine N(alpha)-acetyltransferase NatD): enables, IBA; IEA

Identifier: GO:0043998
Synonyms: H2A histone acetylase activity; H2A histone acetyltransferase activity; H2A histone lysine N-acetyltransferase activity
Parent terms: is a histone acetyltransferase activity
